Organism: Homo sapiens
Source: Enrichr library DisGeNET
Set type: genes associated with a disease
Resource: https://www.disgenet.org

Genes (206):
UCN, HSPA4, HSPB3, GABRA1, GRM1, CAMTA1, PNPLA6, PPP2R2B, ANK1, WWOX, C9orf72, LMNB2, SLC9A1, AFP, NOP56, CACNA1A, ITPR1, ANKRD1, UEVLD, AK1, TINF2, KCNC3, ATCAY, SLC6A3, KCNC2,
ATP7A, CHEK1, SETX, TGM6, GOSR2, CA8, KRIT1, CSF2, KCNJ10, PIK3R5, TTBK2, SNX14, BCL6, TP53, PRKCG, EIF2B1, TGM2, DNAJC19, OPHN1, PRF1, NPC1, TPO, GRIN2A, MSTO1, CCND1,
COQ8A, EGR3, TERF2, REV3L, MRE11, CALM2, KCNN3, ATXN2, MEF2B, XRCC6P5, OPA1, PML, EIF2S2, FMR1, ABCB6, FXN, KCNC1, CAPN1, LAMC2, GRIN2B, ITM2B, RNASE2, PMM2, SEL1L, GAA,
ARSG, ANO10, TBPL1, ATP2B3, SFXN1, CALM3, VAMP1, MT-ATP6, COX20, ATG5, CCDC6, SPTBN1, SLC2A1, HSPB1, NPY, LIG3, USP14, PSEN1, CP, AARS1, SNAP25, ABCB7, SYNE1, SOX4, FMR1-IT1,
TRIM10, OGG1, CACNB4, MARS2, SERPINA13P, EIF2B4, ATN1, TOP2A, CSTB, NKX2-1, PPT2, NBN, GJB1, KHDRBS1, EIF2B2, TWNK, HCN1, KLHL1, APOB, ATM, KCNA3, TPP1, SPTBN2, AIFM1, PDYN,
SCN8A, TTR, APTX, ATXN1, CDK1, POLG, FGF14, MECP2, TRIO, GGT1, MVK, CHEK2, CDC25C, PCYT1A, AARS2, CAMKMT, SACS, GRID2, SIL1, EEF2, TSHZ1, SCN1A, ZIC2, CWF19L1, UROC1,
SGCG, STUB1, KCNA1, AK2, RGS6, PRICKLE1, UBE3A, ATXN3, COX8A, ENO2, CLN5, CACNA2D2, KCNA2, PRKDC, LMNB1, PDHA1, CALM1, UCHL1, SMAD2, DARS2, SPG7, ATP1A3, TTPA, DLD, ATXN7,
MT-TE, ZIC1, NLRP2, PRND, MINDY3, HSPB2, GBA2, ARCN1, IREB2, PEX10, ATXN7L3B, ATXN10, FBXO41, PLA2G6, SEMA6A, XRCC1, LY6E, ALK, GABRA4, TBP, EBF3, RAD17, FGF21, PRNP, DAB1,
GCA, POLD1, HGFAC, IFNG, AFG3L2, ATXN8OS

Gene set: Ataxia
